Organism: Homo sapiens
Source: ChEA3 tissue library, colon
Content: genes co-expressed with the factor in samples of this tissue

Co-expressed genes (300):
TRMT44, SHQ1, DDX19A, USP49, LRP2BP, SLX4, DHX57, CCDC180, RCL1, DFFA, PEX5L, METTL16, GNB5, ANKRD18DP, ERCC4, ZNF544, STXBP4, MOCS3, SNX18P3, SUZ12P1, WDR89, FAR2P4, ZC3H10, CTD-2311M21.2, CFAP70,
ARHGAP11B, TANC2, CC2D2B, AC156455.2, EDRF1, TCTN2, IFT38, AP1S3, FAM234B, LRRC37A9P, NAF1, RP11-586D19.1, RP11-113D6.10, RPS6KB1, RBM28, RP11-515E23.1, UBE2Q2P2, CECR7, TMEM120B, RP5-1063M23.3, CH17-472G23.2, PRIM2, THOC5, LRRC37BP1, IGSF5,
ANKRD18A, MED17, BRD3OS, ZNF19, SLC25A30, METTL21EP, ZC3H12B, SNAPC1, RXYLT1, ARIH1, TMC3, SLC9A7, GINS4, RPAIN, LINC00680, RPGRIP1L, GTF2IP12, PKD2L2, KNOP1, SCN1A, SAXO2, VIRMA, PDP2, TLCD5, KSR2,
DDHD1, ZNF154, POLE, ZNF385C, ARK2N, SLC68A1, AGO2, CFAP418, TIMM23B, SLC13A4, BX004987.1, EXTL3, RP11-52B19.10, AMZ1, TMEM231, RPL23AP87, GOLGA8R, LASP1NB, ZNF969P, CCDC200, CHRNA5, RP11-252A24.2, DNAL1, JRK, RP1-274L7.4,
TUNAR, SYT16, FAM86B3P, TBC1D24, CCNYL2, UNC13A, ZNF839, RP11-480I12.9, HEATR6, FER1L5, SMIM8, AC002429.5, STK3, MOSMO, CHAF1B, PAQR7, ATP8B3, NOS2P3, RP11-726G1.1, FRRS1L, GSTO2, SEPTIN14P19, TIAM1, PDE12, NPHP1,
C16orf46, TTBK2, ZNF286B, ADSL, DNTTIP2, LRRC37B, CPSF1P1, RP11-177B4.1, ZNF765, SBF2, PPHLN1, ZNF543, KICS2, DLEU1, RP11-465B22.3, TPTE2P2, POLR1HASP, TUBGCP4, LINC00431, ABRAXAS1, ADAM21, DDX10, CWF19L1, SCLY, ANKRD40,
ACTR3B, BMS1, ANKRD62, GJC1, KIAA1614, PFN1P2, ZP3RP, RP11-15B24.5, TTL, TAC4, ARIH2, PHAF1, LIMD1, TAOK1, MRPS23, AC010980.2, RP11-646I6.3, SIM2, AC005154.7, RBFA, FER, FHAD1, MMS22L, SKA1, WDR3,
SLC6A17, XRCC2, CCDC150, ZNF121, ZNF695, GPR63, IQCC, BMS1P22, GARNL3, KIF27, VDAC1P8, ZNF557, HAPSTR1, TYW3, CCDC157, TTC6, ZNF621, KAT7, PTCD2, CARD14, FOXD4L5, CCDC144NL, GUSBP2, ZNF788P, POLR1A,
CCDC148, ANKLE1, MKRN3, URB1, CA5B, ZNF761, FAM91A1, FAM161B, RSKR, SLC71A3P, BCO2, HAUS5, CSPG4P12, RP11-381O7.3, LETM2, DNAJB13, ZKSCAN2, ZC3H6, AC093642.5, ZNF620, XPNPEP3, C2orf92, MCM8, DNAJC27, ESCO2,
FCF1, NPLOC4, CROCCP3, RAD9B, ZNF7, NAA25, IQANK1, METTL6, KIAA2012, GOLGA2P11, DCP1A, CCP110, ZNF483, ITPRIPL1, MAPKBP1, MIR9-1HG, ZNF114, POTEI, GAN, SRRD, TRIM41, MTAP, HOMER2, EIF4ENIF1, MED13L,
TTF2, GINS3, CEP97, ZNG1E, SVOP, CPA4, SEPTIN7P2, ZNF431, TRIM72, FAM161A, TTC34, SLC47A1, EMC1, CCNF, ZNF286A, RP11-454P7.3, ACSM4, RPL3L, CFAP92, GTF2H2C, TSGA13, CDH9, LRRC37A17P, KCTD1, KCNG1,
AC007040.11, ZNF365, ZNF639, EXOSC2, CHST6, FAM182B, CSNK1G1, TYRO3, RP11-453N18.1, PUS7L, CEP78, DUXAP9, EIF4E, HEATR4, G2E3, RP11-167N24.3, ZNF555, FBXO27, DCUN1D2, RNFT2, RAD54L2, NOL9, KCNB1, AMN1, ZNF490

Transcription factor: ZNF778 (zinc finger protein 778)
